Organism: Homo sapiens
Source: singleCellBase
Tissue: NA

Markers, PMID 31348891 (40):
AC069277.2 ADCY5 BEST4 C4BPA CA4 CA7 CEACAM3 CLDN3 CLDN7 CLGN CTSE DMBT1 EPCAM FABP1 FXYD3 GFI1B HES4 KRT18 KRT19 KRT8 LGALS3 LGALS4 MEIS1 MSLN MT1E
MT1G MT2A MYOM1 NEURL1 OTOP2 OTOP3 PCSK1N PHGR1 REN RP11-416N2.3 RP11-771K4.1 S100A6 SERPINB5 SPIB SULT1E1

Markers, PMID 31348891 (39):
C19orf33, CA1, CA2, CASP16P, CDHR5, CEACAM7, CES2, CLDN7, COXFA4L3, CTD-2228K2.5, DAO, EPCAM, FABP1, FAM151A, FXYD3, GCNT3, GUCA2A, KRT18, KRT19, KRT20, KRT8, LGALS3, LGALS4, MALL, MISP,
MS4A12, PDZK1, PHGR1, PIGR, PLAC8, PRSS3, S100A6, SDCBP2, SLC26A2, SLC26A3, SLC51B, SMIM22, TMEM54, TSPAN1

Markers, PMID 31348891 (39):
- FXYD3 (FXYD domain containing ion transport regulator 3)
- CLDN7 (claudin 7)
- CA4 (carbonic anhydrase 4)
- AQP8 (aquaporin 8)
- S100A6 (S100 calcium binding protein A6)
- CA2 (carbonic anhydrase 2)
- CEACAM5 (CEA cell adhesion molecule 5)
- MS4A
- CEACAM1 (CEA cell adhesion molecule 1)
- PIGR (polymeric immunoglobulin receptor)
- KRT8 (keratin 8)
- SMIM22 (small integral membrane protein 22)
- ITM2C (integral membrane protein 2C)
- PHGR1 (proline, histidine and glycine rich 1)
- IL32 (interleukin 32)
- GUCA2A (guanylate cyclase activator 2A)
- CEACAM7 (CEA cell adhesion molecule 7)
- EPCAM (epithelial cell adhesion molecule)
- C19orf33 (chromosome 19 open reading frame 33)
- NWD2 (NACHT and WD repeat domain containing 2)
- LYPD8 (LY6/PLAUR domain containing 8)
- SLC26A3 (solute carrier family 26 member 3)
- CFDP1 (chromatin remodeling protein CFDP1)
- FABP1 (fatty acid binding protein 1)
- PLAC8 (placenta associated 8)
- KRT20 (keratin 20)
- IFI27 (interferon alpha inducible protein 27)
- PRAP1 (proline rich acidic protein 1)
- TSPAN1 (tetraspanin 1)
- LGALS4 (galectin 4)
- COXFA4L3 (cytochrome c oxidase associated subunit FA4L3)
- TRIM31 (tripartite motif containing 31)
- PRSS3 (serine protease 3)
- CLDN3 (claudin 3)
- CTD-2228K2.5
- GUCA2B (guanylate cyclase activator 2B)
- MISP (mitotic spindle positioning)
- SDCBP2 (syndecan binding protein 2)
- CLCA4 (chloride channel accessory 4)

Markers, PMID 31348891 (38):
KRTAP13-2, C19orf33, SLC26A3, CA2, PLAC8, SMIM22, CLDN7, CEACAM1, PHGR1, ELF3, ANPEP, ADGRF4, CDHR5, MISP, LYPD8, KRT8, SLC15A1, GUCA2B, MYO15B, SLC5A11, CA4, TAC1, KRT20, GUCA2A, CLDN4,
TRIM31, PIGR, CTD-2228K2.5, PRAP1, CLCA4, CEACAM5, FXYD3, SDCBP2, CEACAM7, AQP8, FABP1, IFI27, TSPAN1

Cell type: Enterocytes, NA
Subtypes: Best4 enterocytes; Immature enterocytes; Immature enterocytes 1
Papers: Intra-and Inter-cellular Rewiring of Human Colon during Uicerative Colitis
